Organism: Mus musculus
Source: Gene Ontology annotations
Aspect: biological process
Evidence codes: IEA electronic annotation

Genes annotated directly (2):
- Mmgt2 (membrane magnesium transporter 2): involved in, IEA
- Slc11a2 (solute carrier family 11 (proton-coupled divalent metal ion transporters), member 2): involved in, IEA

GO term: nickel cation transmembrane transport
The directed movement of nickel (Ni) cations across a membrane by means of some agent such as a transporter or pore.
Identifier: GO:0035444
Synonyms: nickel cation membrane transport
Parent terms: is a nickel cation transport; is a monoatomic cation transmembrane transport
